# T cell selection

Organism: Canis lupus familiaris
Source: Gene Ontology annotations
Aspect: biological process
Evidence codes: IEA electronic annotation; ISS sequence or structural similarity

The process in which T cells that express T cell receptors that are restricted by self MHC protein complexes and tolerant to self antigens are selected for further maturation.

Genes annotated directly (1):
- CD4 (CD4 molecule): involved in, IEA; ISS PMID:9551897

Further genes annotated to more specific terms (18):
- A0A8I3P6P0
- A0A8I3Q4C9
- AIRE (autoimmune regulator)
- BATF (basic leucine zipper ATF-like transcription factor)
- CCR7 (C-C motif chemokine receptor 7)
- CD3D (CD3 delta subunit of T-cell receptor complex)
- CD3E (CD3 epsilon subunit of T-cell receptor complex)
- CD3G (CD3 gamma subunit of T-cell receptor complex)
- CTSV (cathepsin V)
- GLI3 (GLI family zinc finger 3)
- IL6 (interleukin 6)
- JAG2 (jagged canonical Notch ligand 2)
- LY9 (lymphocyte antigen 9)
- MTOR (mechanistic target of rapamycin kinase)
- TBX21 (T-box transcription factor 21)
- THEMIS (thymocyte selection associated)
- TOX (thymocyte selection associated high mobility group box)
- ZAP70 (zeta chain of T cell receptor associated protein kinase 70)

Identifier: GO:0045058
Synonyms: T lymphocyte selection; T-cell selection; T-lymphocyte selection
Parent terms: is a immune system process; part of T cell differentiation
Child terms with annotated genes: positive T cell selection (13); negative T cell selection (4); thymic T cell selection (8); extrathymic T cell selection (1)
